# Sec61 translocon complex binding

Organism: Rattus norvegicus
Source: Gene Ontology annotations
Aspect: molecular function
Evidence codes: ISO sequence orthology

Binding to a Sec61 translocon complex.

Genes annotated directly (1):
- Cftr (CF transmembrane conductance regulator): enables, ISO

Identifier: GO:0106138
Parent terms: is a protein-containing complex binding
